Transcription factor: ZNF239 (zinc finger protein 239)
Species: Homo sapiens
Database: ChEA3 tissue library, all tissues
Content: genes co-expressed with the factor in samples of this tissue

Co-expressed genes (300):
RP5-1028K7.3, BMI1, URAD, TRAV22, RP11-306K13.1, RTTN, ASTE1, ZNF574, GPR75, CHRFAM7A, POP1, ADCK1, IQCB1, FOSL1P1, RPL7P42, ZHX1-C8orf76, CYSTM1, AC025335.1, ZNF726, MRPS30, PPA1, IL7, SYNGR4, RCOR1, LANCL1,
CCNC, ZFP92, RP11-642E20.3, HMGCLL1, MAPK14, AC003080.4, TMED7, SLC25A44, ENPP7P5, ALG6, GSS, DNAJC21, CASP8AP2, CHMP3, PTP4A2P1, NRIP1, NFE2L3, NPM1P11, CTSO, CNOT8, SYT17, HNRNPA1P16, RWDD2B, PUS3, KCNE2,
DHX33, PCDHA10, TFCP2, TSPAN33, SCB-64M4.1, PLPPR5, TCEA1P4, PDK4, HEATR5A, DDX3X, CLP1, LDHD, CRISPLD1, ZNF252P, TRUB1, SMIM30, GDAP1, RP11-446E24.4, OCRL, SMIM15, RP11-298I3.5, SNU13, CEP20, TMEM222, USP51,
AFG1L, MATCAP2, PRKD3, RP11-69M1.4, IDSP1, HS6ST3, RAMAC, COQ3, GLT8D1, LACTB2, SEC31A, CLUHP3, UNC50, IMMP1L, RNLS, TCEAL8, RNF14, ANKRD65, RPEL1, HOXB3, FEV, DNA2, PMS1, RAB1A, RP11-1319K7.1,
RP11-195E2.2, PPAT, RPL5P27, PHTF2, COMMD10, MFAP1P1, STK33, RBM8A, WDFY1, RGL3, MRPL50, LRRTM4, SLC36A4, HTR1F, SLC71A2, RP11-278J20.2, SLC25A36, FEZ2, SLC25A17, L1TD1, USP1, WARS2, MYNN, RGPD8, DTL,
UQCC2, C2orf15, UCN3, TECRP1, BMP8A, H2AJ, MAGEE1, RBBP4P4, ARL6IP5, DNAJC11, POU5F1B, PSMA3, RP11-256K7.1, VPS36, ATIC, NDUFB5P1, OPN1SW, CHEK1, VRK1, EMC2, GPATCH4, ULK2, AC006539.2, ANKRD40, ZNF721,
C17orf75, RGPD4, RBMXL2, RP11-82O19.2, TERF1, PRKAR1A, NAP1L1, CNMD, PDCD4, SYNDIG1, MEF2A, FXN, USP46, SMAD9, RAB10, PHF13, TXNRD3, P4HTM, ZNF121, ZNF717, HDDC2, CDC7, PPP2R2D, RP11-104G3.2, AKAP7,
NXPH1, TIMM22, LSM3, RP3-461F17.3, UQCC6, NDUFS1, EPM2A, POLR2K, ACTL10, POLR3G, DNAJC19, RP11-6L6.2, USP44, RP11-240B13.2, RP11-162G10.1, RFC3, ADAM10, RP11-262D11.2, RIF1, MORF4L1, MNX1, PNMA8A, VN1R87P, ICA1, CRYZ,
MRLN, RSBN1, NANOG, ZNF175, KCNH7, FOXN2, HOXB2, NUDT21, MTND1P32, KAT14, CTD-2104P17.1, CIMIP6, EIF3I, PPP2R5C, APOOL, C2CD4B, NIP7, FERMT1, TMEM68, NR6A1, URGCP, SRP54-AS1, ANKRD20A3P, PGRMC1, RPS7P3,
DTD2, CDC123, PAFAH1B2, MRPL43, TFAM, ADSL, LIN7C, SMC1A, SURF2, TPTE2P1, HELLS, TAF9B, SRP9, NUP155, PSMC1P5, RPL5P18, ETNK1, POP7, RPL17P40, CXADR, AUNIP, PSMB5, DCAF4L2, TCFL5, TMX1,
AC073464.11, CDNF, SPATA22, C1QTNF3-AMACR, ZNF85, TBC1D19, RBM46, DMAC1, SNHG33, CENPQ, KNOP1, LYSMD4, MGA, TMEM60, CSE1L, CDC20P1, UBN2, RP11-106M3.2, PRKN, AIG1, CRYBA2, PSMA5, NAE1, RFPL4B, CACNA1F,
GPHA2, METTL24, MSH2, PARL, C10orf95, RP11-141C7.2, AC093698.1, GMNN, RPL7P37, RP11-40H20.5, PSMA2, ZMYND8, ZNF286A, NAA20, SMARCC2, CISD1, TEX15, RDH14, ATP10D, CSRNP2, SPC25, RPL9P32, FIRRM, RPL7AP4, MATR3
